Organism: Homo sapiens
Source: DisGeNET, curated associations
Class: Disease or Syndrome

Associated genes (81):
- GJB3 (gap junction protein beta 3): score 0.50; CLINGEN; 9 papers
- MYO15A (myosin XVA): score 0.48; CLINGEN; 8 papers
- PCDH15 (protocadherin related 15): score 0.44; CLINGEN; 20 papers
- DCDC2 (doublecortin domain containing 2): score 0.41; CLINGEN; 3 papers
- COL11A2 (collagen type XI alpha 2 chain): score 0.40; CLINGEN; 6 papers
- MYO7A (myosin VIIA): score 0.40; CLINGEN; 11 papers
- TMC1 (transmembrane channel like 1): score 0.40; CLINGEN; 12 papers
- KCNQ4 (potassium voltage-gated channel subfamily Q member 4): score 0.39; CLINGEN; 13 papers
- CDH23 (cadherin related 23): score 0.39; CLINGEN; 6 papers
- TMPRSS3 (transmembrane serine protease 3): score 0.38; CLINGEN; 8 papers
- MYO6 (myosin VI): score 0.36; CLINGEN; 7 papers
- POU4F3 (POU class 4 homeobox 3): score 0.36; CLINGEN; 15 papers
- CIB2 (calcium and integrin binding family member 2): score 0.35; CLINGEN; 8 papers
- TBC1D24 (TBC1 domain family member 24): score 0.35; CLINGEN; 2 papers
- GIPC3 (GIPC PDZ domain containing family member 3): score 0.35; CLINGEN; 2 papers
- COCH (cochlin): score 0.34; CLINGEN; 12 papers
- POU3F4 (POU class 3 homeobox 4): score 0.34; CLINGEN; 8 papers
- USH1C (USH1 protein network component harmonin): score 0.34; CLINGEN; 5 papers
- MARVELD2 (MARVEL domain containing 2): score 0.34; CLINGEN; 7 papers
- LHFPL5 (LHFPL tetraspan subfamily member 5): score 0.34; CLINGEN; 10 papers
- TPRN (taperin): score 0.34; CLINGEN; 6 papers
- ILDR1 (immunoglobulin like domain containing receptor 1): score 0.34; CLINGEN; 8 papers
- ACTG1 (actin gamma 1): score 0.33; CLINGEN; 18 papers
- TECTA (tectorin alpha): score 0.33; CLINGEN; 17 papers
- GRXCR1 (glutaredoxin and cysteine rich domain containing 1): score 0.33; CLINGEN; 6 papers
- PJVK (pejvakin): score 0.33; CLINGEN; 9 papers
- EYA4 (EYA transcriptional coactivator and phosphatase 4): score 0.32; CLINGEN; 10 papers
- GJA1 (gap junction protein alpha 1): score 0.32; CLINGEN; 3 papers
- KARS1 (lysyl-tRNA synthetase 1): score 0.32; CLINGEN; 3 papers
- CDC14A (cell division cycle 14A): score 0.32; CLINGEN; 1 papers
- OSBPL2 (oxysterol binding protein like 2): score 0.32; CLINGEN; 2 papers
- P2RX2 (purinergic receptor P2X 2): score 0.32; CLINGEN; 4 papers
- SMPX (small muscle protein X-linked): score 0.32; CLINGEN; 6 papers
- WHRN (whirlin): score 0.32; CLINGEN; 6 papers
- MYH14 (myosin heavy chain 14): score 0.32; CLINGEN; 8 papers
- TMEM132E (transmembrane protein 132E): score 0.32; GENOMICS_ENGLAND; 1 papers
- STRC (stereocilin): score 0.32; CLINGEN; 4 papers
- TMIE (transmembrane inner ear): score 0.32; CLINGEN; 7 papers
- CEACAM16 (CEA cell adhesion molecule 16, tectorial membrane component): score 0.32; CLINGEN; 4 papers
- ESRRB (estrogen related receptor beta): score 0.31; CLINGEN; 6 papers
- TNC (tenascin C): score 0.31; CLINGEN; 3 papers
- RDX (radixin): score 0.31; CLINGEN; 8 papers
- CD164 (CD164 molecule): score 0.31; CLINGEN; 1 papers
- TJP2 (tight junction protein 2): score 0.31; CLINGEN; 6 papers
- CABP2 (calcium binding protein 2): score 0.31; CLINGEN; 5 papers
- MYO3A (myosin IIIA): score 0.31; CLINGEN; 5 papers
- CEMIP (cell migration inducing hyaluronidase 1): score 0.31; CLINGEN; 3 papers
- NARS2 (asparaginyl-tRNA synthetase 2, mitochondrial): score 0.31; CLINGEN; 1 papers
- ESPN (espin): score 0.31; CLINGEN; 11 papers
- ELMOD3 (ELMO domain containing 3): score 0.31; CLINGEN; 1 papers
- LOXHD1 (lipoxygenase homology PLAT domains 1): score 0.31; CLINGEN; 3 papers
- SLC17A8 (solute carrier family 17 member 8): score 0.31; CLINGEN; 8 papers
- OTOGL (otogelin like): score 0.31; CLINGEN; 5 papers
- HGF (hepatocyte growth factor): score 0.30; CLINGEN; 2 papers
- MET (MET proto-oncogene, receptor tyrosine kinase): score 0.30; CLINGEN; 1 papers
- KITLG (KIT ligand): score 0.30; CLINGEN; 2 papers
- MSX1 (msh homeobox 1): score 0.30; CTD; 1 papers
- MYO1F (myosin IF): score 0.30; CLINGEN; 3 papers
- ROR1 (ROR family WNT receptor 1): score 0.30; CLINGEN; 1 papers
- SERPINB6 (serpin family B member 6): score 0.30; CLINGEN; 3 papers
- TGFA (transforming growth factor alpha): score 0.30; CTD; 1 papers
- TGFB3 (transforming growth factor beta 3): score 0.30; CTD; 1 papers
- HOMER2 (homer scaffold protein 2): score 0.30; CLINGEN; 2 papers
- RIPOR2 (RHO family interacting cell polarization regulator 2): score 0.30; CLINGEN; 2 papers
- CLDN14 (claudin 14): score 0.30; CLINGEN; 9 papers
- TSPEAR (thrombospondin type laminin G domain and EAR repeats): score 0.30; CLINGEN; 3 papers
- BDP1 (BDP1 general transcription factor IIIB subunit): score 0.30; CLINGEN; 1 papers
- DIABLO (diablo IAP-binding mitochondrial protein): score 0.30; CLINGEN; 2 papers
- EPS8L2 (EPS8 signaling adaptor L2): score 0.30; CLINGEN; 3 papers
- GRHL2 (grainyhead like transcription factor 2): score 0.30; CLINGEN; 4 papers
- SLC44A4 (solute carrier family 44 member 4): score 0.30; CLINGEN; 1 papers
- ADGRV1 (adhesion G protein-coupled receptor V1): score 0.30; CLINGEN; 11 papers
- USH1G (USH1 protein network component sans): score 0.30; CLINGEN; 10 papers
- OTOA (otoancorin): score 0.30; CLINGEN; 8 papers
- CCDC50 (coiled-coil domain containing 50): score 0.30; CLINGEN; 3 papers
- TMTC2 (transmembrane O-mannosyltransferase targeting cadherins 2): score 0.30; CLINGEN; 1 papers
- SYNE4 (spectrin repeat containing nuclear envelope family member 4): score 0.30; CLINGEN; 1 papers
- MSRB3 (methionine sulfoxide reductase B3): score 0.30; CLINGEN; 3 papers
- OTOG (otogelin): score 0.30; CLINGEN; 6 papers
- SLC26A5 (solute carrier family 26 member 5): score 0.30; CLINGEN; 11 papers
- GRXCR2 (glutaredoxin and cysteine rich domain containing 2): score 0.30; CLINGEN; 3 papers

Disease: Nonsyndromic Deafness
UMLS: C3711374
